Set: HP_ABNORMAL_SPINOCEREBELLAR_TRACT_MORPHOLOGY
Species: Homo sapiens
Database: MSigDB 2026.2.Hs, Human Phenotype Ontology
Description: Abnormal spinocerebellar tract morphology. An abnormality of the spinocerebellar tracts, a set of axonal fibers originating in the spinal cord and terminating in the ipsilateral cerebellum. The spinocerebellar tract convey information to the cerebellum about limb and joint position (proprioception). They comprise the ventral spinocerebellar tract, the anterior spinocerebellar tract, and the posterior spinocerebellar tract. [https://orcid.org/0000-0002-0736-9199]
Exact source: HP:0003133

Members (13):
- ATXN1 (ataxin 1)
- ATXN2 (ataxin 2)
- ATXN3 (ataxin 3)
- FXN (frataxin)
- GCLC (glutamate-cysteine ligase catalytic subunit)
- GJB1 (gap junction protein beta 1)
- MAN2B1 (mannosidase alpha class 2B member 1)
- PLP1 (proteolipid protein 1)
- PRKAR1B (protein kinase cAMP-dependent type I regulatory subunit beta)
- REPS1 (RALBP1 associated Eps domain containing 1)
- RNASEH1 (ribonuclease H1)
- RRM2B (ribonucleotide reductase regulatory TP53 inducible subunit M2B)
- TDP1 (tyrosyl-DNA phosphodiesterase 1)
